# normal meiotic recombination frequency

Organism: Schizosaccharomyces pombe
Source: PomBase single-locus phenotype annotations

A cellular process phenotype in which the frequency of occurrence of meiotic recombination is normal (i.e. indistinguishable from wild type). Meiotic recombination is a cellular process in which double strand breaks are formed and repaired through a double Holliday junction intermediate, resulting in the equal exchange of genetic material between non-sister chromatids in a pair of homologous chromosomes.

Genes whose perturbation gives this phenotype (1):
- rec12 (DNA topoisomerase type II (DSB-forming) Rec12/Spo11): rec12-Y97F (amino_acid_mutation, Not assayed or wild type, reporter gene assay) PMID:10882124

Identifier: FYPO:0005935
Synonyms: normal occurrence of meiotic recombination
Parent terms: is a normal meiotic cell cycle process
